Gene set: Cataract zonular
Species: Homo sapiens
Database: Enrichr library Rare Diseases GeneRIF ARCHS4 Predictions
Set type: genes associated with a disease
Resource: https://www.ncbi.nlm.nih.gov/gene/about-generif

Genes (200):
MOGS, PRKACA, SPACA4, BAG6, TCP11, AC005077.14, TEX44, EIF4G1, LRRC59, GANAB, MICALL2, HYOU1, GCN1, NOP9, CLUH, INF2, AKAP1, SLC26A1, ZMYND15, RP11-457D20.2, RP11-578F21.4, UBR4, FBXW5, SLC39A7, PPP1R12C,
SLC4A2, ERF, TBC1D9B, LELP1, BLTP2, RP11-613H2.1, DHX38, TMEM63B, NECAB3, CAMTA2, SMKR1, VARS1, MYH7B, LTBP3, ATP2A2, MIB2, NCOR2, TSSK2, NOMO2, FBRS, OPLAH, PIEZO1, VEGFA, ADAMTS14, HPR,
NEURL4, CH507-152C13.3, POR, LMNTD2, CCDC9, PHF19, DVL3, ANAPC2, INPPL1, MS4A14, CARM1, PRR30, PCYT2, ARFGAP1, APOA5, MAN2C1, LAMA5, PLEKHM2, NOMO1, TMEM259, C10orf62, ACAP3, LZTS2, RAB11FIP5, MAP3K6,
MFN2, STPG3, KIF1C, ASPDH, P4HB, SYMPK, CDK11A, ALDH4A1, C3orf22, RP11-958N24.1, AP3D1, PKLR, SMCP, MAFK, CSNK1G2, NUCB1, ATXN2L, AGT, CABIN1, ZNF646, PRM2, TSSK6, ZBTB47, CRAT, KAT2A,
PTPN23, MED15, SUPT6H, NUMA1, DVL1, SORBS3, LAMB2, GOLGA6L7, CPSF7, MROH5, AKT1, OGDH, AMBP, SRRM2, TSKS, UBL4B, TSPAN9, DNM2, AC130709.1, AP2A1, PNPLA6, HPD, REXO1, RNF151, ACKR5,
RRBP1, UBQLN3, PCSK4, PGK2, TTC7A, ADAM15, CLASRP, TMEM191A, ODF1, SGSM2, TEKTIP1, ACIN1, MST1, TBATA, TAOK2, PNPLA7, SMG5, NFE2L1, PROC, PLXNB2, ZDHHC19, H1-7, RUSF1, TAF1C, TPCN1,
ARHGAP35, GBF1, BOD1L2, KDM5C, GTF2IP20, ETNK2, HDLBP, SLC12A4, SCAF1, UPF1, LENG8, AMDHD2, LZTR1, GAA, CLCN7, OBP2A, RANGAP1, CCDC188, ACADVL, SPATA20, MINK1, ACTL7B, TESK1, SPEM2, SNRNP70,
LONP1, RTEL1, LRP5, ACSBG2, FASTK, BPIFA3, ATN1, INTS1, TNS2, SKIC2, MAPK8IP3, PRRC2A, MAST2, MAN1B1, OXCT2, NFIC, DNAJB8, SPATA3, FHOD1, CPSF1, ZSWIM8, FURIN, RP11-5A19.5, MYO18A, CIZ1
